Phenotype: thin endoderm
Species: Mus musculus
Database: Mouse Genome Informatics, Mammalian Phenotype annotations of single-gene genotypes
Description: reduced thickness of the innermost germ layer of the embryo
Identifier: MP:0001687
Synonyms: thin definitive endoderm; thin entoderm
Parent terms: is a abnormal endoderm morphology

Genes whose perturbation gives this phenotype (3):
- Sox17 (SRY (sex determining region Y)-box 17): Sox17<tm1Ysk>/Sox17<tm1Ysk> PMID:11973269
- Gdf3 (growth differentiation factor 3): Gdf3<tm1Mms>/Gdf3<tm1Mms> PMID:16368929
- Slc31a1 (solute carrier family 31, member 1): Slc31a1<tm1Jgt>/Slc31a1<tm1Jgt> PMID:11391004
